calcium-dependent phospholipid binding
Caenorhabditis elegans, Gene Ontology annotations

Binding to a phospholipid, a class of lipids containing phosphoric acid as a mono- or diester, in the presence of calcium.

Identifier: GO:0005544
Parent terms: is a phospholipid binding
Aspect: molecular function
Evidence codes: IBA biological aspect of ancestor; IDA direct assay; IEA electronic annotation; ISS sequence or structural similarity

Genes annotated directly (3):
- fer-1 (C2 domain-containing protein;Sperm vesicle fusion protein fer-1): enables, ISS PMID:16735442
- snt-1 (C2 domain-containing protein;Synaptotagmin-1): enables, IDA PMID:33570571; IBA
- snt-3 (C2 domain-containing protein): enables, IDA PMID:33570571; IBA

Genes annotated directly: enables, IEA; IBA (9):
- ccd-5 (C2 domain-containing protein)
- cpna-3 (VWFA domain-containing protein)
- cpna-4 (Copine C-terminal domain-containing protein)
- cpna-5 (Copine family protein 5)
- gem-4 (Nicotinic receptor-associated protein 1)
- nex-2 (Annexin)
- nex-3 (Annexin)
- nex-4 (Annexin)
- nra-1 (Nicotinic receptor-associated protein 1)

Genes annotated directly: enables, IBA (10):
cla-1, DH11.5, esyt-2, snt-2, snt-4, snt-5, snt-6, snt-7, sue-1, T27E4.1
